# GOLPH3L

Organism: Homo sapiens
Source: Harmonizome dataset Pathway Commons Protein-Protein Interactions
Set type: interacting protein
Association: protein-protein associations from low-throughput or high-throughput protein-protein interaction data
Measurement: association by data aggregation

golgi phosphoprotein 3-like. The Golgi complex plays a key role in the sorting and modification of proteins exported from the endoplasmic reticulum. The protein encoded by this gene is localized at the Golgi stack and may have a regulatory role in Golgi trafficking. [provided by RefSeq, Jul 2008] (NCBI Entrez Gene Database, 55204)

Genes (469):
RBX1, NF2, TRAPPC3, GBF1, STX12, STAM, HAUS1, CAB39, SMAD4, BCAP31, DTNBP1, GNA11, MYO6, ATP6V1D, SCAMP2, DYNLRB1, CUX1, SEL1L, SCAMP1, ERLIN2, TSG101, CHP1, REPS1, EXOC4, HIP1R,
NEU1, NAGLU, SNX15, ATP6V1B2, PPP1CA, ROCK1, TAGLN2, LAMP2, PACSIN2, TBC1D4, NIBAN2, SMC3, RIC8A, KIF5B, RUFY1, CDC42, ATP6V1H, VPS35, ARHGAP17, ABR, TELO2, LANCL1, SCARB2, PCYOX1, CIB1,
PDS5B, CISD2, HAX1, GOLT1B, TAP2, ERBB3, KHDRBS1, SEPTIN9, RHOF, VPS11, RHOG, ARAP3, RPS6KA5, PDCD4, RPS6KA3, SNX12, NAPG, RHOT1, TBC1D15, RHOA, RAB3GAP2, CPLX1, VPS52, GADD45GIP1, SNX27,
URGCP, OSBPL3, MCM2, AP2B1, MYOF, DYNLL1, VASP, SEPTIN2, SHD, ERBIN, HIP1, STAT3, CHMP6, MAPK14, DOCK5, STX4, RAB1A, VPS45, TLN1, ATG3, SNX9, GRTP1, GSK3B, BLOC1S4, LSG1,
RAP1A, NAAA, FGD4, MOSPD2, LRBA, DGKQ, HOOK2, CLN5, PLIN3, EXOC7, EXOC1, MAP2K2, OSBPL11, ARHGAP18, NUDC, ACSF2, HOOK1, USP9X, PMF1, PPP2R1B, COPB2, BLOC1S2, TGFBRAP1, PRKDC, ARHGAP1,
LEMD3, PTPN1, CKAP5, SH3BP1, ANXA6, DNM1L, NAPA, SNX17, PSEN1, UBC, LYN, ECSIT, EXOC2, GBA1, GDI2, FIG4, ZDHHC17, SNX5, EPB41L5, SNX13, HTT, TUBGCP2, TRAPPC4, PDZD8, PPT1,
NEDD1, COPZ1, APPL2, SEC61B, FERMT1, GOPC, SH2D3A, FLII, VPS28, SCAMP4, MAPKAPK2, RSU1, NCAPG, TAOK1, RINT1, GNAQ, RALA, PPP2R2A, SFT2D2, SCYL1, AGK, ILK, SNX8, CDC42SE2, COPB1,
PDS5A, ARL6IP1, SNX7, ARHGEF1, EHD4, RAP1GDS1, VAPB, EXPH5, PLA2G4A, PRKAG1, RHEB, MAP1S, ARL2, SYNJ2BP, RANBP1, ARHGEF26, AP3D1, FGD3, ZW10, ARHGEF10L, VRK1, STX7, STX5, MAPK1, CALM1,
COG3, TSC1, NCSTN, SNAP23, CDC42BPB, CTSA, ATR, IST1, OXSR1, BNIP1, STOML2, ARFGEF1, MAD2L1, NEK6, STK38, MAPK13, VAPA, CASK, PPM1B, GOLPH3, GTPBP1, ERGIC1, JAK1, ARCN1, CSNK2A2,
ATP6V0C, GOSR1, COG5, NRAS, PRKAR2A, STAT1, VCP, VPS26A, ANXA9, PLEK2, RRAS2, SEPTIN7, HLA-B, VPS25, RAP2B, VPS37B, FNBP1L, YIF1A, VPS33B, PHLDA3, TRIM28, STAT5B, SNF8, ELMO3, EHD1,
SEPTIN11, XPO7, PGAM5, SH3GLB1, IRF9, STXBP3, TMED1, CDC23, AP2A2, TXLNA, PCTP, NF1, RALB, VTA1, EXOC6, AP3S1, STAT6, EPB41L2, PTPN9, ATP6V1A, SELENBP1, PLEKHF2, KLC4, MAP2K3, TBC1D1,
SEC22B, USO1, ADRM1, HGS, LAMTOR3, SH3GL2, ITPK1, VPS39, EPHB2, XPO4, SNX6, ANKFY1, SIGMAR1, RAB13, AP3B1, AP3M1, SNX3, SCFD2, TM9SF1, OSBPL8, RHOT2, ARHGAP8, DOP1B, KLC2, BLOC1S1,
CHEK1, SKP1, TBC1D9B, DYNC1LI2, STX17, STXBP2, ARFRP1, ARFGEF2, VPS36, ATP6V1E1, AP2M1, RMND1, CLASP2, RAB9A, CDK1, RAB5B, VPS18, EXOC8, SNAPIN, DOCK1, ANAPC7, SPC25, SMAD2, PTK2B, USE1,
STX3, ERGIC2, CLTA, PIK3R4, EXOC3, ZFPL1, XPOT, MVB12A, GAPVD1, UNC93B1, MAPK3, PRKAA1, SNAP29, CALR, RAB8A, CDK11A, NKIRAS2, SACM1L, BIN1, GOLGA7, SMC1A, RRAS, VAC14, TAP1, RANGAP1,
GOLIM4, CDC42BPG, ABI1, WASHC4, SNX14, TBC1D10B, AP1S1, SDF4, MAP2K4, RAB35, SEC31A, RAB20, DYNC1LI1, PLEKHA1, SGK3, TRAPPC5, TBC1D17, SNTB2, PICK1, SEC61G, DUSP3, TTC19, VPS51, WLS, ELAVL1,
STARD7, GALC, RPS6KA1, ARL8B, SEC61A1, CDK5, VPS29, TTI1, RPS6KA4, VPS33A, KNTC1, MTOR, RAB5A, TNK1, COPE, ARL15, VPS16, RAB21, MON2, CLPB, ZWILCH, GOSR2, PRKAB1, MOB1B, YKT6,
PIK3R1, WDFY1, EXOC5, SCAMP3, STAT5A, SNX2, PTP4A1, STK39, SYK, COG4, PITPNA, PITPNM1, ARHGEF2, LAMP1, WASH2P, RAB2A, RAB1B, ATP6V1C2, NSF, AP2A1, DIAPH1, PTK2, PSAP, LIN7C, STEAP3,
RIN1, WDFY3, ARL5A, HAUS3, RB1, KLC1, SH3GLB2, ARAF, KIF11, MVP, WASHC5, CLCN7, GM2A, TNFAIP8, RAB18, MAPK8, SEPTIN10, GPRC5A, CSNK1D, DCTN2, SNX1, EGFR, TAOK3, RAC1, VAMP3,
ARF6, PHLDA2, ACAP2, OSBP, BAIAP2, SEPTIN8, SMC4, RAB7A, RAB25, SLC30A9, RAB43, TJP2, NEK9, RABL2A, SNX4, PTPN6, DYNC1I2, STX18, CDIPT

Link: http://www.ncbi.nlm.nih.gov/gene/55204
